# PMC5495571-elife-25217-fig2-data2.xlsx-Up-gene

Organism: Homo sapiens
Source: Enrichr library Rummagene signatures
Set type: gene sets mined from supplementary tables of open-access papers
Resource: https://rummagene.com/

Labelled up (1217):
GPAA1, FAM234A, PPM1K, DDR2, MIMS2, PIP5K1C, ACTRT3, EPS8L2, MFN2, ZNF324, SPINT2, MAT2B, MRC1, PHOSPHO1, TSPYL5, ANTXR1, ROGDI, DNAJB11, TNFSF4, DGLUCY, DENR, KCTD12, ZNF664, SLC33A1, ITGA6,
USP37, SHISA5, TCEA3, ABCA6, ZNF268, ZNF248, SPNS2, TMEM216, STK25, AARS2, CLU, WHR1, MAD1L1, CRELD2, BMS1, PRPS1, MGAT4A, RGCC, OGDH, LRPAP1, PHF3, MLEC, CYRIA, DRAM1, ZNF735,
TSNAXIP1, KAT2B, CHST14, KRT19, OAS1, GSDMC, VOPP1, ZNF592, CASP7, LMF2, MIGA2, NUDC, RELL1, ZNF76, PHYH, TRMT1, PUS7L, TG, PARP6, S100A3, GBP3, ACTA2, IQCE, RAD23A, DPH3P1,
LGMN, DNAJA1, HYKK, DLG1, PDCD1LG2, SEMA6B, MT1X, BST2, NUCB2, ABCG2, GALNT1, UBAC1, FRAT2, RBM15B, FAM114A1, MYH9, RNF130, BOK, IRF7, LAMP3, TM4SF1, DENND3, TNFRSF10B, SHFL, PTS,
IL6R, PSG7, SLC35A2, CAVIN1, SLC25A28, PALMD, CCN1, PSG3, ARL4A, CWF19L1, PDE2A, NTN4, NME5, PIM3, CDK9, IFT52, FAM167B, CKAP4, OASL, GLTP, RNPS1, NABP2, PELI1, HSDL2, ANXA4,
CSTF2T, ACP5, CXCL16, MAOA, TLE5, ZNF486, HOPX, ZNF12, GCC1, GXYLT1, EPHB4, TNFRSF21, TIPRL, MGAT5, PLAC9, TAP1, TMEM175, PODXL, ADAM15, PPP1R3B, SH2B1, NCAPH2, GALNT6, CBX2, TEK,
SPTAN1, LPCAT1, PSG4, TINAGL1, TRIOBP, MAGED1, PARP12, ITGA10, TEAD4, ZBTB4, NPR1, ZCCHC3, ZER1, UTP14C, OSBPL11, PPP1R16B, HTATIP2, PDCD11, PARP14, EVI5L, NT5DC3, TOR4A, OSBPL9, MTF1, GPR17,
OPTN, RUSC2, DOCK9, LGALS9C, TLCD2, CMPK2, LAMTOR4, MESD, RFTN1, ARHGAP23, PDE7B, SLC37A2, SEC11C, RCC1L, FECH, SULT1B1, SLC25A24, CACNG6, H2AC25, LCOR, NHSL3, RETREG3, TK2, CEACAM6, DHX58,
SDF4, SP100, PARP10, SERPINB6, GBA1, DNAJC3, RNF144B, MAPK3, ITGA3, ANKRD28, DDX39A, GID8, CTSF, PICK1, ARHGAP19, AMT, SELENOS, NAPA, STYXL1, PPP1R15A, RRBP1, BCL7A, RNF213, SEMA6D, ARHGAP27,
KRT7, CALU, DENND10P1, SDC4, DNAJC10, CETN3, COL4A6, CDKN1A, PREX1, TACSTD2, KLF2, ZNF354A, NDUFA8, TUG1, ERG, INTS2, ACVRL1, RAD51B, SPRY1, BMX, STX5, COPS8, ZNF25, SLC68A1, DTX3L,
TRIM38, ENTPD6, MOGS, GTF2B, VPS45, GTF2F2, MRFAP1L1, CNTNAP3C, MYPOP, PTPN1, MAN1C1, RTL1, NOXA1, EPB41L1, MB21D2, C1GALT1C1, SLC25A12, NES, PAQR8, USP18, PCNA, BCL7B, SDSL, IFI27, TSPYL4,
BTG2, FMO4, KLHDC3, ERBB2, AKT1, IQGAP1, GDF6, CDH13, REP15, ADIPOR2, NID1, PSG9, MOV10, MBP, NCLN, GCKR, GNA11, CCM2L, TTC1, GIMAP8, PATL2, BDH2, FBN1, WIPI2, FAM171A1,
SLC39A7, CDC14B, ZNF18, BCL2L1, NOSIP, DNAJB4, COPZ2, ARHGAP20, PRPF31, ABCA3, RAB3GAP1, NCBP2AS2, BICD2, TMUB2, SPTLC2, SRGAP2, GTF2H1, UBE3D, ADAMTS18, XAF1, SIRT2, HELZ2, WDTC1, PTMS, PRSS23,
APOL2, PPP1R9B, CCDC190, PMVK, CHMP4B, HERPUD1, HACL2, AGRN, MAF1, SECTM1, GRAMD4, MALL, ABCA9, MED20, MYRIP, ATG4C, YPEL2, SMAD9, EPN1, SYNE3, XPC, NUMBL, ZNF526, PDP1, CACTIN,
MX1, ACO2, MRPL22, BLZF1, TNFRSF10A, GJD3, CBX7, LAMC2, S100A6, KRT18, OAS3, GATAD2A, ZW10, NLRX1, TRIP6, GLMP, TOPORS, NECTIN3, DIPK2B, TANC1, KIF19, NUDCD3, HTR2B, TMX4, ETAA1,
ZNF185, BRPF1, CMTR1, EIF3F, CFH, BBC3, ERP44, ERLIN1, IFI44, GOLM1, ZNF281, TYW1, RHBDF1, CCDC43, MRPL57, TMEM192, PHRF1, MAGT1, SMARCE1, NAALADL2, DNER, KLHDC10, PPP1R14B, FAM76A, ZBTB21,
FMC1, PCYOX1L, HDHD3, DYNLT2, RGS19, THBD, ABI3, FLT4, GMCL2, SART1, NOMO1, MLKL, PLCL2, ADSS2, ANXA1, NDOR1, VMO1, CEACAM1, PARD6A, RPUSD1, HCLS1, FAM174C, GPAM, TFF3, NRP2,
MAMDC2, ANXA6, DYSF, SSU72, RASA3, PPOX, ZC3H18, TRIM21, GNPDA1, RTL5, ABCC3, PLEKHB1, KARS1, CTSL, TTLL1, GLE1, AP2A1, SRP19, PDK4, SLC39A14, HYOU1, ITGB4, IFT80, MBTPS1, SAMD9L,
ERLIN2, TONSL, CAPN2, IGFBP1, GMPPA, MEDAG, LCN6, PHACTR2, LETMD1, ENDOD1, IFI27L2, B2M, PSMB8, LRRC8A, GLG1, PTCHD4, FGF14, TNFRSF10D, NKAPL, LRP5, MYOM2, SIRT5, TXLNA, TAPBPL, UHRF2,
PDXDC1, FBF1, CDK5RAP3, SMPD1, GLT8D2, TBC1D2, SMARCC1, MAPK11, EPHA2, NOMO2, ESS2, CEACAM5, TCF3, TCAIM, TMEM140, USP40, PLPP3, BAZ1A, WNT9A, IFIT3, P2RX4, LAMP1, TRIM69, CEP164, PDCL3,
YIF1B, IDO1, AP5Z1, WBP11, ILRUN, PARL, AHNAK2, FBXO32, PRKCSH, MORN1, ELOA, CLIP1, ELP3, TBC1D22A, CSK, DHDDS, ADCY9, DNAI4, MARCKS, HSD17B2, PYHIN1, ELN, DUSP14, RCN3, BCKDHB,
RECQL5, CDS2, OMA1, MTRES1, EPSTI1, ISG15, LGALS3, ARMCX2, ISCA1, SP110, CRADD, CDC37, NMI, CALCOCO1, ZNF429, CTSO, SULF2, LHX6, PARP9, ZNF266, FICD, SERPINH1, NEDD4L, ATF6, ALDH3A1,
CCDC40, PITHD1, DCBLD2, TGM2, KRCC1, DPH2, MICAL2, TARBP1, COL8A1, CAMLG, ZFYVE26, SAR1A, DGCR6L, IFITM1, CDK16, DBN1, ZNF184, WARS1, UPP1, MSH5, FLNC, SPTY2D1, CLIP2, THOC7, ZNF426,
APOL1, EFEMP1, NDUFS6, TMEM267, PPFIBP1, YWHAH, CIRBP, ZNF212, KCNK6, PLXNA2, FKBP9, CFAP58, DPYSL2, PDXDC2P, PALM, EGLN2, SETD7, PXK, OGFR, TBC1D10B, DPEP1, ZNF324B, MEGF6, CAVIN2, PXMP4,
DNASE2, TRIM25, NFE2L1, AKAP1, EMILIN1, PCYOX1, TCTN3, SRPX, TFEC, TCN2, IER3IP1, DNAJB12, BCL2L13, DAG1, SERPINI1, H2BC26, ETF1, TLR3, YWHAG, ASAP3, ZMYM5, PLCG2, COX15, USP42, EMC1,
POFUT1, JARID2, RAB11FIP3, MYORG, ANXA3, IFIT1B, ZNF585A, CHMP4C, HSPA12B, KPNA6, LAMTOR2, ITM2A, UBN1, APOL6, H2AJ, COL1A2, LGALS9, MYL4, STAT2, CEBPD, DHRS11, ZBTB22, TXNRD3, GIMAP1, GOLGA2,
COL13A1, LYVE1, UTP14A, ZNF366, RSAD1, CDA, CAPN3, AMACR, MCAM, SQOR, PBDC1, ENOX2, FLAD1, IFI27L1, IL1R1, TEX2, ZCCHC24, CTSV, PARS2, SDC1, CNTNAP3, CFAP36, SDHB, PEPD, HAPLN3,
ZFTA, CABLES1, SUMF2, CD99L2, CLDN15, BMP1, S1PR1, ZNF467, ABCG1, FDPS, COG4, ZDHHC16, MRPS34, PIP4K2B, MNDA, TPM4, GIMAP7, FLOT2, MED30, LMNA, NUAK1, ACTR1B, RBBP5, CXCL10, MAP10,
ADAR, SNED1, KSR2, RBMS2, EPB41L3, PTPRE, METTL17, PAFAH1B2, STK38, SKAP2, UNC13D, ZNF512B, UBE2H, MFSD1, C1RL, KLHL21, COX7A1, CD59, TOMM22, ZNF484, SLC40A1, NOMO3, LY6E, RAC1, ANPEP,
PI4K2B, ATP6V1G1, SKA2, GBP2, LZTS3, ALDH18A1, ZKSCAN7, INCA1, RAB2A, S1PR4, POLR2D, HTATSF1, PLAT, CNN3, ZDHHC18, NALF1, TRAPPC9, B3GNT9, CHST2, DYNLRB1, TRAPPC5, ADCY4, PLEKHB2, CCND3, DUSP1,
CDH4, S100A10, GNG11, PSG1, EPN3, DPYD, SPACDR, CCDC180, APOL4, PHLPP1, KALRN, CCHCR1, ZBTB42, CDR2, ISOC2, FABP4, PRMT6, NOLC1, ING4, TXNDC12, GDF5, CNTNAP3B, CNP, CLSTN1, PHF7,
MAP1LC3A, GOLGA7, PRICKLE4, PLEK2, TMED9, SLC27A4, ITPKC, LSS, FAM32A, MMP15, UBE2L6, YIPF2, GNPTG, RWDD4, RAP2C, TUFT1, IFT54, CIRSR, FAS, ICA1, KIF1C, CFB, LGALS3BP, NIPSNAP1, LIMS2,
P4HB, CD74, IL13RA1, PSMC3, A4GALT, PYCR1, LYRM9, IFITM2, UBP1, MEX3D, LTBP1, UNC45A, ZNFX1, CHMP4BP1, HPSE, COPRS, OAS2, RTP4, P3H1, COL5A1, TJP2, SLC7A2, MMRN1, SLC25A20, IFIT1,
MDK, FMC1-LUC7L2, IL33R, ZBTB46, LRRC45, POSTN, CEP20, OGFRL1, DGCR6, PDIA4, CD164, MYCBPAP, MRFAP1, CAPG, CD55, TDRD7, MARVELD1, MPHOSPH10, POLR3D, COMTD1, CITED2, BCR, ATP6AP2, GSN, MAN1B1,
IFIH1, EMC7, PPP2R5D, HTR1B, ITPR3, CEACAM7, FARS2, ANKRD33B, SYNGR2, IK, GOLGB1, GCH1, SLC25A25, STX2, FNBP1, DNAJC28, PLSCR1, KLHL12, ZDHHC13, ZNF506, ITGBL1, PFKL, APBA2, CYCS, DDX24,
ZFYVE1, FGF16, MBNL1, MSRA, ACCS, FANK1, HDGFL2, STARD8, HS2ST1, ETFB, CDIP1, ATG14, EAPP, AMOTL1, CC2D1B, MTMR10, ZNF585B, CXCL11, NIBAN2, SPEF2, ZNF679, ELP1, TVP23B, C1S, AKAP9,
ZNF722, DBNDD1, CCDC71L, NR3C2, MYO5A, SCRN1, DIAPH1, KLHL3, AARS1, GOLGA5, NOC2L, RBFA, ARHGAP24, FKBP7, SCOC, SOD2, CST3, PLEKHM2, CCDC69, NDRG4, DHX37, DIXDC1, PABIR1, DYNLL2, HABP4,
KLF6, DESI1, EMP1, AGA, G3BP2, ZNF622, VPS18, ZNF317, BTBD10, PRDX4, SEMA3F, CREBRF, CARD6, LMO2, RAMP2, NSF, TSLIG3A, FAM50A, ZNF629, NLRC5, TCTN2, PPP1R14A, ANXA7, SEC22B, GRK2,
EPRS1, APOD, EXT1, MSRB3, CDC50A, TSHZ1, CEP41, TTC33, RABEP2, ATP6V0D1, CDC14C, FKBPL, SAMD13, MRPS33, DCUN1D3, FILIP1L, HYAL2, IFT74, PML, ICMT, LAP3, CLEC14A, ZNF267, SULF1, SUMF1,
ELAPOR2, SEMA3A, CSNK1G1, HSP90B1, IFI44L, ME1, PLA1A, ALDH4A1, NELFB, ADAMTS1, PCDH1, USP41P, RALB, ZNF182, FASTKD5, RELN, HSP90B2P, TMEM59, STX12, ZSCAN30, HACL1, IGFBP6, ZNF561, CAV1, CCM2,
CARD10, NIPAL3, EXOC5, SRGN, TARS2, ALDH1A1, EZR, WWP2, BACE1, MKNK2, ZNF562, CRTAC1, RNF145, TVP23C, SUSD6, PLD3, KDM2A, SYDE2, DUS1L, ACAT1, CSNK2A2, ATG4A, AP1G2, MOB2, PERP,
FOXO4, ECE1, NUPR1, URGCP, FOXP4, IGFBP4, CCL5, RILPL2, ABCA7, TNFRSF10C, MEIS2, BSDC1, AP3S1, SMOC2, STXBP3, LAMA4, IFITM3, PIGK, BRD7, MPZL2, IRF2BP1, ZKSCAN5, ZNF852, GANAB, COL5A2,
MOV10L1, WASHC3, HERC6, ITPRIP, HDLBP, SPATA18, NPM3, SHISA3, CADPS2, POP5, SMCR8, UGGT1, TFPI2, ANAPC4, MT2A, CBY1, RASSF3, BOLA3, PLEC, GALNT15, SAMHD1, UBXN1, PPP1R8, SETDB2, RAB11FIP5,
NHERF2, TMED2, MRPL15, DDX23, TMEM98, ZFAND1, CCDC125, APLN, ZFYVE21, ARRB1, ADGRG1, BAZ1B, DIS3, ENSA, GAS6, GRN, KLF4, DUSP3, IFIT2, DENND5A, PCGF6, TSC22D3, CCBE1, APOL3, CCS,
USO1, PDXP, ZBTB20, MED19, DPH3, GRIPAP1, TRIM26, RCAN1, ECI1, CLTB, SIAH2, TBC1D9, ZBED4, TCOF1, AAMDC, GAA, TENM3, BBS10, R3HCC1, SBDS, PHF5A, MED11, SEC31A, MGP, TUBGCP5,
PTMA, CALR, GUCD1, WBP4, PSME1, PKD2, SH3BP5, TUBB2A, ZDHHC7, UNC13B, ARHGAP21, PNPLA7, SPOP, SGK1, HDAC1, TSPAN17, RPP25L, PAPSS2, YEATS4, STAT3, SLX4IP, TYW1B, RIGI, ZNF878, FKBP5,
ELK3, GJC2, PSG6, COL17A1, HIP1R, VAT1, PSKH1, CEMIP2, BECN1, INHBB, TSR2, BATF2, CRNKL1, MPLKIP, ABRAXAS2, GOLGA3, EXTL3, DENND10, ITGB1, STK40, EID2B, PODXL2, GNAI2, SF3B2, GBP1,
BCL10, TBC1D23, HNRNPDL, PPM1D, ACADVL, RSAD2, GALNT11, UNG, GMCL1, TMX3, IFT27, MMUT, PLRG1, FHL1, MX2, ID1, JOSD2, DDX60, ADI1, PRAG1, UNC119B, CDKN2D, THNSL1, GIMAP6, KLHDC9,
TNFSF18, IFI35, PSG8, MMRN2, LGALS9B, STEEP1, CAMK2G, CENPC, TVP23C-CDRT4, PLXNA4, FAHD1, CELSR1, KLF8, NXPH3, ARMC9, TRAPPC6B, GTF2H3

Study: PMC5495571
